# MATURE B-CELL NEOPLASM

Organism: Homo sapiens
Source: Enrichr library Jensen DISEASES Experimental 2025
Set type: genes associated with a disease
Resource: http://diseases.jensenlab.org/

Genes (23):
LPP, UPK2, BTNL2, ETS1, CCHCR1, POU5F1, C6orf15, HLA-DQA2, MUC22, HLA-DQA1, CXCR5, PSORS1C2, BCL2, PSORS1C1, HLA-DQB2, HLA-DRA, BCL9L, TCF19, FLI1, DDX6, GRAMD1B, HLA-DRB5, PHLPP1
